GO term: phosphotransferase activity, phosphate group as acceptor
Species: Bos taurus
Database: Gene Ontology annotations
Description: Catalysis of the transfer of a phosphorus-containing group from one compound (donor) to a phosphate group (acceptor).
Identifier: GO:0016776
Parent terms: is a transferase activity, transferring phosphorus-containing groups
Child terms with annotated genes: inositol-1,3,4,5,6-pentakisphosphate kinase activity (1); inositol hexakisphosphate kinase activity (6); diphosphoinositol pentakisphosphate kinase activity (2); nucleoside diphosphate kinase activity (16); phosphomevalonate kinase activity (1); nucleoside triphosphate adenylate kinase activity (2); deoxynucleoside phosphate kinase activity, ATP as phosphate donor (6); farnesyl diphosphate kinase activity (1); nucleoside monophosphate kinase activity (12); protein serine pyrophosphorylase activity (1)
Aspect: molecular function
Evidence codes: IEA electronic annotation; ISS sequence or structural similarity

Genes annotated directly (1):
- NME1 (non-metastatic cells 1, protein (NM23A) expressed in): enables, ISS; IEA

Genes annotated directly: enables, IEA (4):
- AK2 (adenylate kinase 2)
- AK3 (adenylate kinase 3)
- AK4 (adenylate kinase 4)
- CMPK1 (cytidine/uridine monophosphate kinase 1)

Further genes annotated to more specific terms (24):
AK8, NME6, PMVK, PPIP5K2, IP6K2, PPIP5K1, IP6K3, AK9, AK7, NME2, NME5, UAP1, NME4, GUK1, NME7, CMPK2, DTYMK, AK1, ITPKC, ITPKB, AK6, NME9, NME3, AK5
